Eyelid myoclonus
Homo sapiens, Human Phenotype Ontology gene annotations

Marked, involuntary jerking of the eyelids.

Identifier: HP:0025097
Synonyms: Blepharoclonus
Parent terms: is a Myoclonus

Genes with this phenotype in their diseases (10):
- KCNC2 (potassium voltage-gated channel subfamily C member 2): developmental and epileptic encephalopathy 103 (OMIM:619913, 1/1)
- ATP1A3 (ATPase Na+/K+ transporting subunit alpha 3): developmental and epileptic encephalopathy 99 (OMIM:619606, 1/16)
- GRIN1 (glutamate ionotropic receptor NMDA type subunit 1): Bilateral generalized polymicrogyria (ORPHA:208447, occasional)
- DHFR (dihydrofolate reductase): constitutional megaloblastic anemia with severe neurologic disease (OMIM:613839)
- SLC6A1 (solute carrier family 6 member 1): epilepsy with myoclonic atonic seizures (OMIM:616421, 5/8)
- PLA2G6 (phospholipase A2 group VI): autosomal recessive Parkinson disease 14 (OMIM:612953, 1/3)
- ASAH1 (N-acylsphingosine amidohydrolase 1): Spinal muscular atrophy-progressive myoclonic epilepsy syndrome (ORPHA:2590, occasional)
- RORA (RAR related orphan receptor A): intellectual developmental disorder with or without epilepsy or cerebellar ataxia (OMIM:618060, 1/16)
- RORB (RAR related orphan receptor B): epilepsy, idiopathic generalized, susceptibility to, 15 (OMIM:618357)
- GTPBP2 (GTP binding protein 2): Jaberi-Elahi syndrome (OMIM:617988, 1/1)
